# cytomegalovirus retinitis

Organism: Homo sapiens
Source: Rat Genome Database disease ontology annotations
Evidence codes: IAGP association of genotype and phenotype; ISO sequence orthology

A retinitis that has material basis in Cytomegalovirus.

Genes annotated directly (5):
- RIPK3 (receptor interacting serine/threonine kinase 3): ISO PMID:29853772
- IL10 (interleukin 10): ISO PMID:23415673
- TNFRSF1A (TNF receptor superfamily member 1A): ISO PMID:17389501
- HLA-B (major histocompatibility complex, class I, B): IAGP PMID:11564593
- TNF (tumor necrosis factor): ISO PMID:17389501; ISO PMID:22072377

Identifier: DOID:0080160
Synonyms: CMV retinitis; cytomegaloviral retinitis
Parent terms: is a retinitis; is a Viral Eye Infections; is a Cytomegalovirus Infections
